# complement activation, lectin pathway

Organism: Homo sapiens
Source: Gene Ontology annotations
Aspect: biological process
Evidence codes: IBA biological aspect of ancestor; IDA direct assay; IEA electronic annotation; IMP mutant phenotype; IPI physical interaction

Any process involved in the activation of any of the steps of the lectin pathway of the complement cascade which allows for the direct killing of microbes and the regulation of other immune processes.

Genes annotated directly (13):
- C2 (complement C2): involved in, IDA PMID:18204047; IDA PMID:22691502
- C3 (complement C3): involved in, IDA PMID:18204047
- C4A (complement C4A (Chido/Rodgers blood group)): involved in, IDA PMID:11527969; IDA PMID:18204047; IDA PMID:22691502; IDA PMID:22949645
- C5 (complement C5): involved in, IDA PMID:12878586
- COLEC10 (collectin subfamily member 10): involved in, IDA PMID:24174618; IEA
- COLEC11 (collectin subfamily member 11): involved in, IDA PMID:24174618; IMP PMID:25912189; IEA
- FCN1 (ficolin 1): involved in, IDA PMID:16116205; IBA
- FCN2 (ficolin 2): involved in, IDA PMID:10679061; IDA (has input CHEBI:8640) PMID:14707097; IDA PMID:15804047; IBA
- FCN3 (ficolin 3): involved in, IDA PMID:11907111; IDA PMID:26133042; IBA
- KRT1 (keratin 1): involved in, IPI with MBL2 PMID:11549596
- MASP1 (MBL associated serine protease 1): involved in, IDA PMID:10679061; IDA PMID:11907111; IDA PMID:16116205; IMP PMID:17182967; 9 more
- MASP2 (MBL associated serine protease 2): involved in, IDA PMID:10679061; IDA PMID:11527969; IDA PMID:11907111; IDA PMID:16116205; 10 more
- MBL2 (mannose binding lectin 2): acts upstream of or within, IDA PMID:15148336 | involved in, IPI with KRT1 PMID:11549596; IDA PMID:22691502; IDA PMID:35102342; IDA PMID:9087411; 1 more

Complexes and other annotated entities (10):
- MBL2-MASP2 lectin-protease complex: involved in, IDA PMID:22691502
- FCN2-MASP2 lectin-protease complex: involved in, IDA PMID:10679061
- FCN1-MASP2 lectin-protease complex: involved in, IDA PMID:16116205
- FCN2-MASP1 lectin-protease complex: involved in, IDA PMID:10679061
- FCN1-MASP1 lectin-protease complex: involved in, IDA PMID:16116205
- CL-LK-MASP2 lectin-protease complex: involved in, IDA PMID:24174618
- MBL2-MASP1 lectin-protease complex: involved in, IDA PMID:22691502
- FCN3-MASP1 lectin-protease complex: involved in, IDA PMID:11907111
- FCN3-MASP2 lectin-protease complex: involved in, IDA PMID:11907111
- CL-LK-MASP1 lectin-protease complex: involved in, IDA PMID:24174618

Identifier: GO:0001867
Synonyms: complement cascade, lectin pathway
Parent terms: is a complement activation; is a innate immune response
